# ponesimod

Organism: Homo sapiens
Source: DrugCentral

Targets (4):
- S1PR5 (sphingosine-1-phosphate receptor 5): agonist; pEC50 7.23; gpcr
- S1PR1 (sphingosine-1-phosphate receptor 1): agonist; mechanism of action; pEC50 8.13; gpcr
- S1PR3 (sphingosine-1-phosphate receptor 3): agonist; pEC50 6.94; gpcr
- S1PR4 (sphingosine-1-phosphate receptor 4): agonist; pEC50 5.96; gpcr
